Organism: Homo sapiens
Source: miEAA, TransmiR Transcription factors precursor

microRNAs (1):
- hsa-mir-12136

microRNA set: IRX2
